virus receptor activity
Danio rerio, Gene Ontology annotations

Combining with a virus component and mediating entry of the virus into the cell.

Identifier: GO:0001618
Synonyms: viral receptor activity
Parent terms: is a exogenous protein binding
Aspect: molecular function
Evidence codes: IBA biological aspect of ancestor; IDA direct assay; IEA electronic annotation

Genes annotated directly (2):
- cxadr (CXADR cell adhesion molecule): enables, IDA PMID:12239327
- nectin1b (nectin cell adhesion molecule 1b): enables, IBA; IEA
